Organism: Homo sapiens
Source: ChEA3, Enrichr query co-occurrence library
Content: the 300 genes that most often appear with the factor in gene lists submitted for enrichment analysis

Co-occurring genes (299):
EGR1, ZNF154, FGFR1, ZNF471, ZIK1, ZNF135, PRKCSH, CXCL10, PXDN, ZSCAN18, DLEC1, ZNF671, COLEC11, ABCB1, LPAR1, CXCL12, ZNF528, THBS1, ZNF502, ZNF439, ZNF677, KLF4, ZFP28, ZNF667, CYP21A2,
CPA4, ZNF549, OSER1, PCDHGA5, POLR1G, AURKB, TRANK1, AKAP12, NEURL1, FOS, SMIM29, LGALSL, ZNF253, EFNA2, DDR2, PCDH9, SMPD3, NRG1, ZNF606, IRS1, ZNF470, XK, MRTFA, ZNF682, NCOA3,
HOOK2, ZNF501, CACNA1A, NBEA, LHFPL3, CYP1B1, ZNF610, MN1, CCND2, ZNF585B, ZNF418, LEF1, PITRM1, ZNF343, ZNF844, DPYSL2, TCF7L2, ZNF578, TXNIP, TSHZ3, LRIG1, SORCS3, HHAT, JUN, ANK3,
GDF15, LGALS12, ZNF14, PDPK1, AKAP9, POPDC1, AHNAK2, ALDH2, FAT1, ZNF594, ZNF626, ZNF880, ZNF334, CADPS2, SALL1, PTPRN2, CHD6, PKN1, CSTB, TRIM58, CDKN1A, SLC6A2, PCDHB16, ZNF300, ZNF568,
PTP4A3, PTX3, NEFH, ZNF441, HOXA5, MLF2, ASIC2, PEG3, KLF2, RORA, SOX9, PLPPR3, ANPEP, DSP, ZNF615, FANCA, PTPRS, NPTX2, CCND1, HSPA2, IFIT1, ZNF814, ZNF772, ZNF287, ZNF613,
ZNF354C, ZFP37, RUNX1T1, HOOK1, CORO2B, ZFP3, MSX2, TSPYL5, BTF3P11, MYC, SOAT2, CXCL8, ZNF835, DNER, DUSP10, IGFBP5, MEIS2, MYL9, MEST, CRISPLD2, TRPM2, FADS1, ZNF43, SERPINB8, FLNB,
RIGI, AUTS2, CHEK2, SORBS2, LTBP3, EGR3, SATB1, ZNF607, ZNF91, ZNF493, AHNAK, BMP2, POLR1B, MOCOS, ARHGAP42, ZNF600, EPHA4, MELTF, PDGFRA, BCL11A, ADRB2, ZNF793, SERPINE1, FMO4, NR5A1,
SGK1, EPAS1, SPOCK1, PTGER4, MX2, ZNF208, IFI44L, DMD, PKIB, SHISA2, ALDH1A1, AFF3, PTGS2, LOXL2, ID3, DUSP4, HYAL1, ALDH1L2, KLF11, CPOX, DKK1, IFIT3, ZNF420, ZNF649, ZNF461,
ZNF570, PMEPA1, RIPOR2, SEMA5A, CCN2, MAFB, MXRA8, KIT, ZBTB16, STC2, FLRT2, VCAN, NPRL3, ADAMTS5, CPED1, ZNF572, ZNF582, ZNF404, ARL4C, AOX1, RGS2, DHX8, SYNE1, NAV3, KCTD11,
ZFP36L1, LTBP1, GATA6, DUSP5, FOSL1, LCOR, ZNF382, ZNF584, ZNF77, ZNF773, ZNF347, ZNF552, ZNF749, CLDN11, GUCY1B1, CUX2, BHLHE40, NR3C2, RNF150, TIMP3, CCL2, NID2, SCN8A, CCDC80, MX1,
ZNF134, ZNF596, ITM2C, PID1, ATF3, VSIG2, PRDM16, IGFBP7, BST2, CLSTN2, PLEKHG1, HS3ST3B1, HOXB2, RSAD2, KCNMA1, ZNF331, ZNF415, PLXNA2, CYBRD1, FAT4, CREB5, BCAT1, CDH13, SMAD3, DDIT4,
THRB, GHR, TAMALIN, TRIM22, ZNF780A, ZNF234, ZNF616, ZNF256, ZNF492, FBLN7, CADM1, JAM3, ARID5B, ZFP2, PDE4D, WNT5A, PPARA, FILIP1L, FEM1C, ZNF608, ZNF665, ZNF829, ZNF229, ZNF100

Transcription factor: ZNF132 (zinc finger protein 132)
